Organism: Homo sapiens
Source: Rat Genome Database disease ontology annotations
Evidence codes: IAGP association of genotype and phenotype

Genes annotated directly (1):
- RNASEH2B (ribonuclease H2 subunit B): IAGP from ClinVar; IAGP from OMIM; IAGP from ClinVar PMID:16199547; 10 more

Disease: Aicardi-Goutieres syndrome 2
A Aicardi-Goutieres syndrome characterized by calcification of the basal ganglia, chronic cerebrospinal fluid lymphocytosis, and negative serologic investigations for common prenatal infections and that has material basis in homozygous or compound heterozygous mutation in the gene encoding subunit B of ribonuclease H2, RNASEH2B, on chromosome 13q14.3.
Identifier: DOID:0061356
Synonyms: AGS2; RNASEH2B-related condition
Parent terms: is a Aicardi-Goutieres syndrome; is a autosomal recessive disease
